Organism: Homo sapiens
Source: miEAA, TransmiR Transcription factors precursor

microRNAs (152):
hsa-mir-10396a, hsa-mir-10397, hsa-mir-10399, hsa-mir-11401, hsa-mir-1183, hsa-mir-12127, hsa-mir-12136, hsa-mir-1225, hsa-mir-1226, hsa-mir-1234, hsa-mir-1236, hsa-mir-1238, hsa-mir-1255b-2, hsa-mir-126, hsa-mir-1273c, hsa-mir-1278, hsa-mir-1302-10, hsa-mir-1302-11, hsa-mir-1302-2, hsa-mir-1302-3, hsa-mir-1302-5, hsa-mir-1303, hsa-mir-1306, hsa-mir-130b, hsa-mir-144,
hsa-mir-1538, hsa-mir-17, hsa-mir-1825, hsa-mir-185, hsa-mir-18a, hsa-mir-1908, hsa-mir-1914, hsa-mir-19a, hsa-mir-19b-1, hsa-mir-20a, hsa-mir-210, hsa-mir-2278, hsa-mir-23b, hsa-mir-24-1, hsa-mir-27b, hsa-mir-29b-2, hsa-mir-29c, hsa-mir-301b, hsa-mir-30b, hsa-mir-30c-1, hsa-mir-30d, hsa-mir-30e, hsa-mir-3115, hsa-mir-3128, hsa-mir-3150a,
hsa-mir-3175, hsa-mir-3177, hsa-mir-3178, hsa-mir-3180-1, hsa-mir-3180-2, hsa-mir-3180-3, hsa-mir-3180-5, hsa-mir-3188, hsa-mir-3190, hsa-mir-3191, hsa-mir-340, hsa-mir-3618, hsa-mir-3620, hsa-mir-3648-2, hsa-mir-3651, hsa-mir-3662, hsa-mir-3917, hsa-mir-3922, hsa-mir-4252, hsa-mir-4315-2, hsa-mir-4467, hsa-mir-4485, hsa-mir-4512, hsa-mir-4515, hsa-mir-4519,
hsa-mir-451a, hsa-mir-4522, hsa-mir-4639, hsa-mir-4644, hsa-mir-4646, hsa-mir-4651, hsa-mir-4660, hsa-mir-4663, hsa-mir-4666a, hsa-mir-4668, hsa-mir-4677, hsa-mir-4732, hsa-mir-4736, hsa-mir-4738, hsa-mir-4761, hsa-mir-4804, hsa-mir-486-1, hsa-mir-5001, hsa-mir-5004, hsa-mir-5090, hsa-mir-5091, hsa-mir-558, hsa-mir-5581, hsa-mir-5585, hsa-mir-5690,
hsa-mir-5695, hsa-mir-5697, hsa-mir-576, hsa-mir-586, hsa-mir-590, hsa-mir-591, hsa-mir-593, hsa-mir-6070, hsa-mir-6079, hsa-mir-6081, hsa-mir-612, hsa-mir-6124, hsa-mir-6125, hsa-mir-628, hsa-mir-636, hsa-mir-647, hsa-mir-648, hsa-mir-6504, hsa-mir-6508, hsa-mir-6511a-1, hsa-mir-6511b-1, hsa-mir-6514, hsa-mir-663a, hsa-mir-6741, hsa-mir-6759,
hsa-mir-6770-1, hsa-mir-6770-3, hsa-mir-6775, hsa-mir-6796, hsa-mir-6798, hsa-mir-6802, hsa-mir-6803, hsa-mir-6804, hsa-mir-6816, hsa-mir-6825, hsa-mir-6835, hsa-mir-6840, hsa-mir-6849, hsa-mir-6855, hsa-mir-6859-1, hsa-mir-6859-3, hsa-mir-6874, hsa-mir-6882, hsa-mir-762, hsa-mir-765, hsa-mir-7854, hsa-mir-7855, hsa-mir-7976, hsa-mir-877, hsa-mir-92a-1,
hsa-mir-937, hsa-mir-939

microRNA set: HMGN3
